# MP:0003633 abnormal nervous system physiology

Organism: Mus musculus
Source: Enrichr library MGI Mammalian Phenotype 2017
Set type: genes associated with a phenotype

Genes (106):
- Gng7 (guanine nucleotide binding protein (G protein), gamma 7)
- Kdm6b (KDM1 lysine (K)-specific demethylase 6B)
- Slc1a3 (solute carrier family 1 (glial high affinity glutamate transporter), member 3)
- Slc17a5 (solute carrier family 17 (anion/sugar transporter), member 5)
- Oxct1 (3-oxoacid CoA transferase 1)
- Hapln2 (hyaluronan and proteoglycan link protein 2)
- Kl (klotho)
- Slc6a9 (solute carrier family 6 (neurotransmitter transporter, glycine), member 9)
- Dst (dystonin)
- Mafb (MAF bZIP transcription factor B)
- Nos3 (nitric oxide synthase 3, endothelial cell)
- Htr1a (5-hydroxytryptamine (serotonin) receptor 1A)
- Utrn (utrophin)
- Bace1 (beta-site APP cleaving enzyme 1)
- Bhlhe22 (basic helix-loop-helix family, member e22)
- Oprm1 (opioid receptor, mu 1)
- Sox2 (SRY (sex determining region Y)-box 2)
- Ranbp2 (RAN binding protein 2)
- Il6 (interleukin 6)
- Usp14 (ubiquitin specific peptidase 14)
- Ap3d1 (adaptor-related protein complex 3, delta 1 subunit)
- Shank2 (SH3 and multiple ankyrin repeat domains 2)
- Rtn4 (reticulon 4)
- Clcn3 (chloride channel, voltage-sensitive 3)
- Homer2 (homer scaffolding protein 2)
- Plppr4 (phospholipid phosphatase related 4)
- Slc7a10 (solute carrier family 7 (cationic amino acid transporter, y+ system), member 10)
- Gjb6 (gap junction protein, beta 6)
- Aqp4 (aquaporin 4)
- Plcb4 (phospholipase C, beta 4)
- Prmt8 (protein arginine N-methyltransferase 8)
- Ndrg4 (N-myc downstream regulated gene 4)
- Grn (granulin)
- Cacna1g (calcium channel, voltage-dependent, T type, alpha 1G subunit)
- Sh3kbp1 (SH3-domain kinase binding protein 1)
- Hexa (hexosaminidase A)
- Tacr1 (tachykinin receptor 1)
- Jam3 (junction adhesion molecule 3)
- Cacna1c (calcium channel, voltage-dependent, L type, alpha 1C subunit)
- Scyl1 (SCY1-like 1 (S. cerevisiae))
- Bbc3 (BCL2 binding component 3)
- Myd88 (myeloid differentiation primary response gene 88)
- Adgra2 (adhesion G protein-coupled receptor A2)
- Ip6k3 (inositol hexaphosphate kinase 3)
- Htt (huntingtin)
- Six1 (sine oculis-related homeobox 1)
- Egr3 (early growth response 3)
- Adgrl1 (adhesion G protein-coupled receptor L1)
- Tlx3 (T cell leukemia, homeobox 3)
- Phyh (phytanoyl-CoA hydroxylase)
- Nrp2 (neuropilin 2)
- Abcd1 (ATP-binding cassette, sub-family D member 1)
- Kif1a (kinesin family member 1A)
- Grin2b (glutamate receptor, ionotropic, NMDA2B (epsilon 2))
- Ccr5 (C-C motif chemokine receptor 5)
- Gtf2ird1 (general transcription factor II I repeat domain-containing 1)
- Ap3b2 (adaptor-related protein complex 3, beta 2 subunit)
- Plg (plasminogen)
- Pts (6-pyruvoyl-tetrahydropterin synthase)
- Vsx2 (visual system homeobox 2)
- Tfam (transcription factor A, mitochondrial)
- Hexb (hexosaminidase B)
- Nos1 (nitric oxide synthase 1, neuronal)
- Pask (PAS domain containing serine/threonine kinase)
- Lynx1 (Ly6/neurotoxin 1)
- Mkln1 (muskelin 1, intracellular mediator containing kelch motifs)
- Galc (galactosylceramidase)
- Apod (apolipoprotein D)
- Psap (prosaposin)
- Clcf1 (cardiotrophin-like cytokine factor 1)
- Homer1 (homer scaffolding protein 1)
- Prkacb (protein kinase, cAMP dependent, catalytic, beta)
- Pink1 (PTEN induced putative kinase 1)
- Casp6 (caspase 6)
- Mpz (myelin protein zero)
- Slc18a2 (solute carrier family 18 (vesicular monoamine), member 2)
- Gnao1 (guanine nucleotide binding protein, alpha O)
- Cacna2d3 (calcium channel, voltage-dependent, alpha2/delta subunit 3)
- Chrna4 (cholinergic receptor, nicotinic, alpha polypeptide 4)
- Cd40lg (CD40 ligand)
- Cstb (cystatin B)
- B4galnt1 (beta-1,4-N-acetyl-galactosaminyl transferase 1)
- Cnr1 (cannabinoid receptor 1)
- Wdr62 (WD repeat domain 62)
- Nrxn1 (neurexin I)
- Slitrk1 (SLIT and NTRK-like family, member 1)
- Fgf14 (fibroblast growth factor 14)
- Ptger2 (prostaglandin E receptor 2 (subtype EP2))
- Cacna1a (calcium channel, voltage-dependent, P/Q type, alpha 1A subunit)
- Kcnk5 (potassium channel, subfamily K, member 5)
- Stx1a (syntaxin 1A (brain))
- Igf1 (insulin-like growth factor 1)
- Arc (activity regulated cytoskeletal-associated protein)
- Bdnf (brain derived neurotrophic factor)
- Mfsd2a (MFSD2 lysolipid transporter A, lysophospholipid)
- Slc6a2 (solute carrier family 6 (neurotransmitter transporter, noradrenalin), member 2)
- Srr (serine racemase)
- Itm2b (integral membrane protein 2B)
- Cxcr4 (C-X-C motif chemokine receptor 4)
- Grin1 (glutamate receptor, ionotropic, NMDA1 (zeta 1))
- Slc17a7 (solute carrier family 17 (sodium-dependent inorganic phosphate cotransporter), member 7)
- Sarm1 (sterile alpha and HEAT/Armadillo motif containing 1)
- Tnfrsf1a (tumor necrosis factor receptor superfamily, member 1a)
- Trpa1 (transient receptor potential cation channel, subfamily A, member 1)
- Slc17a6 (solute carrier family 17 (sodium-dependent inorganic phosphate cotransporter), member 6)
- Abcd2 (ATP-binding cassette, sub-family D member 2)
